# rectal gland cell(WBbt:0005799)

Organism: Caenorhabditis elegans
Source: WormEnrichr library Anatomic Associations WormBase 2018
Set type: genes associated with an anatomical structure

Genes (93):
- fcho-1 (FCH domain only protein 2)
- ceh-87 (Homeobox domain-containing protein)
- K05B2.2 (RAB6-interacting golgin;Ras-associating domain-containing protein)
- osm-9 (Ion transport domain-containing protein)
- nhr-40 (Nuclear hormone receptor family member nhr-40)
- nhr-153 (Nuclear hormone receptor family member nhr-153)
- gstk-1 (Glutathione S-transferase kappa 1)
- F56A8.3 (Disease resistance R13L4/SHOC-2-like LRR domain-containing protein;uncharacterized protein)
- pha-4 (Defective pharyngeal development protein 4)
- pdf-1 (Pigment dispersing factor homolog pdf-1)
- nhr-208 (Nuclear Hormone Receptor family)
- ocr-3 (Ion transport domain-containing protein)
- pha-2 (Homeobox protein HEX homolog pha-2)
- lron-8 (LRRCT domain-containing protein)
- dgn-1 (Dystroglycan 1)
- seb-3 (G_PROTEIN_RECEP_F2_4 domain-containing protein)
- nsy-1 (Mitogen-activated protein kinase kinase kinase nsy-1;mitogen-activated protein kinase kinase kinase)
- inx-3 (Innexin-3)
- nas-19 (Zinc metalloproteinase nas-19)
- dop-4 (Dopamine receptor 4)
- slc-5A12 (Sodium-dependent multivitamin transporter)
- trak-1 (HAP1 N-terminal domain-containing protein)
- nas-5 (Zinc metalloproteinase nas-5)
- pnc-1 (nicotinamidase)
- gly-3 (Polypeptide N-acetylgalactosaminyltransferase 3)
- egl-26 (Egg-laying defective protein 26)
- sid-3 (Tyrosine-protein kinase sid-3)
- emc-2 (ER membrane protein complex subunit 2)
- cri-1 (Headcase middle domain-containing protein)
- nmy-2 (Myosin-11)
- aak-2 (5'-AMP-activated protein kinase catalytic subunit alpha-2)
- Y105E8A.14 (E3 ubiquitin-protein ligase)
- F55G11.7 (CUB-like domain-containing protein)
- ddr-2 (Discoidin domain-containing receptor tyrosine kinase B)
- pos-1 (RNA-binding protein pos-1)
- npr-4 (G-protein coupled receptors family 1 profile domain-containing protein)
- rab-39 (Ras-related protein rab-39)
- cyld-1 (ubiquitinyl hydrolase 1)
- ttll-12 (Tubulin--tyrosine ligase-like protein 12)
- nhr-179 (NR LBD domain-containing protein)
- pud-3 (Up-regulated in Daf-2 domain-containing protein)
- inx-9 (Innexin)
- cgt-3 (Ceramide glucosyltransferase 3)
- elt-3 (Transcription factor elt-3)
- tat-2 (Phospholipid-transporting ATPase)
- cgt-1 (Ceramide glucosyltransferase 1)
- nac-2 (Sodium-dependent high-affinity dicarboxylate transporter 2)
- exc-4 (Chloride intracellular channel exc-4)
- dod-22 (CUB-like domain-containing protein)
- R05G6.10 (Ras-GEF domain-containing family member 1B;Ras-GEF domain-containing protein)
- fax-1 (Nuclear hormone receptor family member fax-1)
- nas-25 (Zinc metalloproteinase nas-25)
- ceh-91 (Homeobox domain-containing protein)
- ooc-5 (Torsin-like protein)
- nhr-206 (Nuclear receptor)
- sbsp-1 (SMB domain-containing protein)
- cdh-4 (Cadherin-4)
- nas-2 (Zinc metalloproteinase nas-2)
- pdf-2 (Pigment dispersing factor homolog pdf-2)
- nfm-1 (FERM domain-containing protein)
- nas-37 (Zinc metalloproteinase nas-37)
- B0507.1 (EB domain-containing protein)
- sem-4 (Spalt-like protein sem-4)
- hlh-29 (BHLH domain-containing protein)
- tat-4 (Phospholipid-transporting ATPase)
- ZK792.4 (ANK_REP_REGION domain-containing protein)
- tbc-3 (Rab-GAP TBC domain-containing protein)
- ddb-1 (DNA damage-binding protein 1)
- nhr-271 (Nuclear Hormone Receptor family)
- ipla-1 (Intracellular phospholipase A1)
- akt-1 (Serine/threonine-protein kinase akt-1)
- nlp-18 (Neuropeptide-Like Protein)
- nhr-133 (Nuclear hormone receptor family member nhr-133)
- inx-7 (Innexin;Innexin-7)
- snf-5 (Sodium-dependent transporter snf-5)
- nemp-1 (Nuclear envelope integral membrane protein)
- abf-3 (AntiBacterial Factor related)
- akt-2 (Serine/threonine-protein kinase akt-2)
- mlp-1 (Cysteine-rich protein 1)
- djr-1.2 (Glutathione-independent glyoxalase DJR-1.2)
- olrn-1 (G_PROTEIN_RECEP_F1_2 domain-containing protein)
- lys-7 (Lysozyme-like protein 7)
- K08D8.5 (CUB-like domain-containing protein)
- paqr-3 (Progestin and AdipoQ Receptor family)
- ast-1 (Transcription factor ast-1)
- trpa-1 (Ion transport domain-containing protein;Transient receptor potential cation channel subfamily A member 1 homolog)
- daf-16 (Forkhead box protein O)
- ant-1.4 (ADP/ATP translocase)
- yop-1 (Receptor expression-enhancing protein)
- nhr-231 (Nuclear receptor domain-containing protein)
- act-5 (Actin)
- gdh-1 (Glutamate dehydrogenase)
- dhhc-4 (DHHC-types zinc finger protein;Palmitoyltransferase;Zinc finger DHHC domain-containing protein 4)
